distal arthrogryposis type 2A
Mus musculus, Alliance of Genome Resources disease annotations

A Freeman-Sheldon syndrome that has material basis in heterozygous mutation in the MYH3 gene on chromosome 17p13.1.

Identifier: DOID:0111605
Synonyms: DA2A; distal arthrogryposis type 2A (Freeman-Sheldon)
Parent terms: is a autosomal dominant disease; is a Freeman-Sheldon syndrome
Evidence codes: IEA electronic annotation

Associated genes (10):
- Myh1 (myosin, heavy polypeptide 1, skeletal muscle, adult): implicated via orthology, IEA based on Mhc (Dme)
- Myh13 (myosin, heavy polypeptide 13, skeletal muscle): implicated via orthology, IEA based on Mhc (Dme)
- Myh15 (myosin, heavy chain 15): implicated via orthology, IEA based on Mhc (Dme)
- Myh2 (myosin, heavy polypeptide 2, skeletal muscle, adult): implicated via orthology, IEA based on Mhc (Dme)
- Myh3 (myosin, heavy polypeptide 3, skeletal muscle, embryonic): implicated via orthology, IEA based on MYH3 (Hsa), Mhc (Dme)
- Myh4 (myosin, heavy polypeptide 4, skeletal muscle): implicated via orthology, IEA based on Mhc (Dme)
- Myh6 (myosin, heavy polypeptide 6, cardiac muscle, alpha): implicated via orthology, IEA based on Mhc (Dme)
- Myh7 (myosin, heavy polypeptide 7, cardiac muscle, beta): implicated via orthology, IEA based on Mhc (Dme)
- Myh7b (myosin, heavy chain 7B, cardiac muscle, beta): implicated via orthology, IEA based on Mhc (Dme)
- Myh8 (myosin, heavy polypeptide 8, skeletal muscle, perinatal): implicated via orthology, IEA based on Mhc (Dme)
